# TG(15:0/22:2(13Z,16Z)/22:5(4Z,7Z,10Z,13Z,16Z))

Organism: Homo sapiens
Source: Harmonizome dataset HMDB Metabolites of Enzymes
Set type: metabolite
Association: protein-metabolite associations by manual literature curation
Measurement: association by literature curation

Genes (34):
APOA1 APOA4 APOA5 APOB APOC3 APOE CD36 CEL CES1 CETP CPT1A CPT1B CPT2 DGAT1 DGAT2 LIPA LIPC LIPE LIPF LIPG LPL MGLL MOGAT1 MOGAT2 MOGAT3
MTTP P4HB PLB1 PNLIP PNLIPRP1 PNLIPRP2 PNPLA3 PNPLA4 SLC27A1

Link: http://www.hmdb.ca/metabolites/HMDB43561
